Set: p300
Species: Homo sapiens
Database: Harmonizome dataset Phosphosite Textmining Biological Term Annotations
Set type: biological term
Association: protein-biological term associations by occurrence of biological term in abstracts of publications describing phosphosite on protein
Measurement: association by text-mining

Genes (67):
AKT1, AR, ATF1, BANP, CEBPB, CREB1, CREBBP, CREM, ELK1, EP300, ESR1, ETS1, ETS2, ETV1, FOXA2, FOXO1, FOXO3, FOXO4, GATA4, H1-2, H2AC13, H3-3A, H3C1, HNRNPD, HSF1,
IRF3, JAK1, JUNB, KPNA2, MAGEA11, MAP2K1, MAPK1, MAPK14, MAPK3, MDM2, MEF2C, MITF, MYC, NANOG, NCOA3, NFKBIA, NR4A1, NRIP1, PAX6, PDGFRB, PDX1, PML, PPP1R12A, RELA, RHOA,
RPS6KA1, RUNX1, SP7, SPI1, STAT1, STAT3, STAT5A, STAT5B, TCF3, TDG, TERF2, TP53, TP63, TP73, TTC5, VHL, YAP1
